microRNA set: SLC35C1
Species: Homo sapiens
Database: miEAA, miRTarBase mature

microRNAs (7):
- hsa-let-7a-5p
- hsa-miR-26b-5p
- hsa-miR-30a-5p
- hsa-miR-30b-5p
- hsa-miR-30c-5p
- hsa-miR-30d-5p
- hsa-miR-30e-5p
